U2A'/phosphoprotein 32 family A, C-terminal
Homo sapiens, Harmonizome dataset InterPro Predicted Protein Domain Annotations

Link: https://www.ebi.ac.uk/interpro/entry/IPR003603
Set type: protein domain
Association: protein-protein domain associations by sequence similarity to domain signatures
Measurement: association by computational motif search

Genes (11):
CFAP410, PPP1R7, DNAAF11, ANP32B, NXF1, LRRCC1, ANP32E, CEP72, SNRPA1, LRRC56, ANP32A
